positive regulation of protein serine/threonine kinase activity (GO:0071902)
Saccharomyces cerevisiae, YeastEnrichr library GO Biological Process 2018

Set type: genes annotated to a Gene Ontology biological process

Genes (12):
LAM1, CKS1, CTK2, BUR2, SIP3, DBF4, PKH2, CCL1, CLB2, PKH1, SSN8, KOG1
